# Dimethyl amiloride

Organism: Homo sapiens
Source: DSigDB
Evidence: ChEMBL activity

Targets (2):
- CYP1A2 (cytochrome P450 family 1 subfamily A member 2): AC50 1000.0 nM
- TSHR (thyroid stimulating hormone receptor): Potency 25118.9 nM
